# PMC10245122-mmc4.xlsx-Genes Regulated By HS PEIs-Table S4 Gene Lists Associated With Human-Specific A Compartments TADs And PEIs MAP3K14

Organism: Homo sapiens
Source: Enrichr library Rummagene kinases
Set type: gene sets mined from supplementary tables of open-access papers
Resource: https://rummagene.com/

Genes (1449):
A1CF, AAAS, AAMP, AAR2, AARS2, ABCA4, ABCC10, ABCC3, ABCD2, ABHD12B, ABHD13, ABHD16A, ABHD17B, ABHD4, ABRA, ABRACL, ACADS, ACBD3, ACBD6, ACOD1, ACTG2, ACTL7B, ACTN1, ACTR10, ACVR1B,
ADAM15, ADAM23, ADAMTS1, ADAMTSL4, ADAT2, ADCY4, AGA, AGFG1, AGPS, AHCYL2, AHSG, AIFM3, AIPL1, AK5, AKAP1, AKAP11, AKT3, ALCAM, ALDH6A1, ALG2, ALOX12B, ALS2, AMFR, AMOTL2, ANAPC13,
ANAPC4, ANGPTL3, ANKRD1, ANKRD13C, ANKRD33, ANKRD40, ANKRD52, ANKS1A, ANKS6, ANO6, ANTXR1, AP2M1, AP4S1, AP5M1, AP5S1, APEH, APIP, APOA4, APOBEC2, APPL1, APPL2, AQP6, ARAP3, AREL1, ARF5,
ARF6, ARHGAP26, ARHGAP5, ARHGDIB, ARHGEF17, ARID2, ARID4A, ARIH2, ARL14EP, ARL3, ARL6IP5, ARMC2, ARMC3, ARMC8, ARMC9, ARMH1, ARMH3, ARPP21, ARSI, ARV1, ASAP3, ASF1A, ASIC3, ASIC4, ATF2,
ATG16L2, ATG5, ATL2, ATM, ATP11B, ATP1A1, ATP2A3, ATP6V0B, ATP6V1A, ATP6V1B1, ATP6V1B2, ATPAF1, ATRAID, ATXN2L, B4GALT2, BAK1, BBOX1, BBS2, BCL11A, BCS1L, BEND6, BFSP1, BHLHA9, BLZF1, BMERB1,
BMF, BMP2K, BMPR2, BNIP2, BORCS5, BPGM, BRINP3, BRIP1, C1QL4, CA13, CABP1, CACNA2D3, CADPS2, CALB2, CALHM1, CALHM3, CALHM4, CAPN2, CAPN3, CAPN7, CARD19, CARF, CARMIL2, CASD1, CASQ2,
CATSPER3, CBLN3, CBX5, CC2D2A, CCDC158, CCDC174, CCDC181, CCDC51, CCDC80, CCDC90B, CCKAR, CCL22, CCN1, CCNH, CCRL2, CCT3, CCT8, CD109, CD164L2, CD180, CD19, CD2, CD27, CD28, CD302,
CD72, CD74, CD79B, CD82, CDC123, CDC27, CDC42BPA, CDCP2, CDK7, CDKAL1, CDKL1, CDX1, CELF3, CELSR3, CENPK, CENPW, CEP162, CEP350, CEP55, CEP57L1, CEP63, CEP78, CEP83, CER1, CERS2,
CERS6, CFAP20, CFAP263, CFAP45, CFAP97, CHCHD1, CHD1, CHGA, CHGB, CHRM4, CHRNA2, CHST11, CHST9, CIB4, CISH, CIT, CITED2, CLCN3, CLDN19, CLGN, CLIP4, CLK1, CLK2, CLRN2, CLSTN3,
CLUH, CMC1, CMPK1, CMTM5, CMTR2, CNOT8, CNOT9, CNPY3, CNRIP1, COA4, COL1A1, COMMD9, COPA, COPB1, COPB2, COPG1, COPG2, COPS7B, COQ10A, COQ5, COQ6, CP, CPA4, CPB2, CPEB2,
CPNE5, CPNE8, CPSF2, CREB1, CREB3, CREBL2, CRH, CRTAM, CRTC2, CRY1, CRYBG2, CSNK2A2, CSRNP1, CTCF, CTLA4, CTR9, CTSC, CTXN2, CUL3, CUL9, CUTA, CUTC, CYB5R1, CYP26B1, CYP27A1,
CYP2U1, CYP39A1, CYP51A1, CYYR1, DAPK1, DAPK2, DCAF7, DCPH1, DCTD, DDHD1, DDX47, DDX50, DEFB113, DEFB124, DENND4A, DENND4B, DENND4C, DHDDS, DHH, DHRS1, DHX15, DIAPH3, DIPK2A, DLST, DLX1,
DLX3, DLX4, DLX5, DLX6, DMBX1, DMRTA1, DMXL2, DNAAF11, DNAI1, DNAI4, DNAJC1, DNAJC17, DNASE1L3, DNER, DNMT3A, DNTT, DOP1A, DPCD, DPH1, DPH2, DPY19L1, DPYS, DRAM1, DRC11L, DRD3,
DRD5, DRG1, DROSHA, DUSP29, DYM, DYNC1I2, DYNC1LI2, DYNLT5, DYRK4, DYSF, DYTN, E2F3, E2F5, E2F7, E2F8, ECD, ECHDC3, ECT2, ECT2L, EDEM2, EDIL3, EDN1, EFCAB12, EFR3A, EGR4,
EHD3, EHF, EIF2A, EIF2B2, EIF2B4, EIF2B5, EIF3D, EIF4B, ELAVL2, ELOVL2, ELOVL3, ELP2, EMG1, EML5, EML6, ENAH, ENO4, ENOPH1, ENPP1, ENPP4, EOGT, EOMES, EPB41L4B, EPC2, EPHA3,
EPHA8, EPYC, ERC2, ERGIC1, ERP29, ERP44, ERRFI1, ESCO2, ESF1, ESYT1, ETV3, ETV4, EVX2, EXD1, EXOC3L1, EXOSC9, EXT1, EXT2, EZH2, F12, FABP1, FAM110D, FAM13B, FAM227A, FAM227B,
FAM229B, FAM76A, FAM76B, FAP, FASLG, FAT2, FBLN5, FBN1, FBXL3, FBXO28, FBXO32, FBXO38, FBXO40, FBXW4, FCHSD2, FCRLA, FDX1, FECH, FEZ2, FGB, FGF5, FGF8, FGF9, FGL1, FGL2,
FGR, FHOD3, FIG4, FLACC1, FLAD1, FLNC, FLVCR2, FOXB2, FOXRED2, FRS3, FSCN3, FTO, FTSJ3, GAB1, GABRB2, GABRP, GAD1, GADD45G, GALNT18, GARIN2, GARRE1, GATA3, GATB, GATM, GBE1,
GBF1, GCC1, GCSAM, GDAP1, GDF6, GDF7, GEMIN6, GIN1, GJD2, GLRB, GLS2, GMNN, GNA13, GNAI2, GNAT3, GNB2, GNB5, GNRH1, GOLGB1, GORAB, GPC6, GPD2, GPR137C, GPR155, GPR22,
GPR33, GPR37, GPR61, GPR63, GPS2, GPSM3, GRAMD2B, GRHL3, GRK6, GRM2, GRSF1, GTF2H5, GTF3C3, GUCA2B, GUCY1B1, HABP4, HACD3, HADHA, HAL, HAO1, HARS2, HBEGF, HCN3, HCRT, HEATR1,
HECA, HECTD2, HECTD3, HELQ, HEPHL1, HESX1, HIF1A, HKDC1, HMGCS2, HNRNPA2B1, HNRNPD, HNRNPH3, HOATZ, HOXC11, HOXC12, HOXC4, HOXC6, HOXD1, HOXD10, HOXD12, HPCAL4, HPS3, HRH4, HS1BP3, HS3ST2,
HSD11B2, HSF5, HSPB8, HTR2B, HTR3A, HTR3B, HTRA1, HYAL1, HYAL2, HYPK, IBSP, IBTK, ICOS, IDE, IFI44, IFNG, IFNGR1, IFNLR1, IFTAP, IGDCC4, IGF1, IGF2BP2, IGFBP6, IGSF9, IL13,
IL17B, IL1R2, IL22RA1, IL22RA2, IL23A, IL23R, IL25, IL5, IL7, ILDR1, ILDR2, INCA1, ING2, INHA, INHBA, INO80, INPP5J, INPP5K, INPPL1, INSRR, INTS13, INTS2, INTS3, INVS, IP6K2,
IP6K3, IPO4, IPO5, IPPK, IQCH, IQGAP3, IRAG1, IRAK1BP1, IRF1, IRX6, ITGA4, ITGA5, ITGA8, ITGB7, ITGBL1, ITIH1, ITIH2, ITSN2, JARID2, KANK4, KAT14, KATNB1, KAZALD1, KCNA1, KCNC2,
KCNC4, KCNE4, KCNH2, KCNH4, KCNJ2, KCNK10, KCNK3, KCNMB1, KCNQ4, KCNS2, KCTD21, KCTD3, KDM2A, KHDC4, KHNYN, KICS2, KIF11, KIF15, KIF1C, KIF2A, KIF2C, KIF5B, KIFBP, KITLG, KLC4,
KLF10, KLF5, KLHDC10, KLHDC2, KLHDC3, KLHL24, KLHL32, KLHL38, KRAS, KRT7, KRT82, KRTCAP3, KSR2, LAMB2, LAMP5, LAMTOR2, LAMTOR3, LANCL1, LCLAT1, LCP2, LDB1, LDB2, LDLRAP1, LEP, LEPROTL1,
LGI2, LGR5, LGR6, LHX5, LIAS, LIG4, LIN28B, LIN52, LIN54, LIPC, LIPH, LLPH, LMAN1, LPAR1, LPCAT2, LPIN1, LRATD1, LRBA, LRRC19, LRRC46, LRRC52, LRRC58, LRRC66, LRRC9, LRRN3,
LRRTM2, LRTM2, LTA4H, LTBP1, LTBP2, LUM, LURAP1, LURAP1L, LY86, LYN, LYPLAL1, LYSET, LYSMD2, LZTS2, LZTS3, MACO1, MAEL, MAN1A1, MANF, MAP2K5, MAP3K12, MAP3K3, MAP7, MAPK8IP1, MARCKS,
MARVELD2, MAT2B, MATN3, MBOAT4, MBTD1, MCFD2, MCMDC2, MCRS1, MCU, MDFIC, ME2, MED13L, MED30, MEF2D, MEPE, MET, METTL15, METTL15P1, METTL21C, METTL25B, METTL3, MFAP3, MFSD6, MGP, MGST1,
MICAL1, MICAL2, MIER1, MINDY1, MINDY4B, MINK1, MIPEP, MKKS, MLX, MMACHC, MMP16, MMRN2, MMS22L, MOB1B, MOB3C, MOCOS, MOXD1, MPDZ, MPL, MPPED2, MROH9, MRPL15, MRPL18, MRPL2, MRPL43,
MRPL52, MRPS23, MSL1, MSL2, MSMP, MST1, MST1L, MST1R, MSTN, MT4, MTERF2, MTNR1B, MTX2, MTX3, MXD1, MXI1, MYB, MYH10, MYH8, MYO10, MYO1C, MYOC, MYRFL, MYSM1, NAA15,
NAA30, NAA35, NABP2, NADK2, NAXE, NBAS, NCAPG, NCKAP5L, NCOA6, NCOA7, NCSTN, NDE1, NDST1, NDST4, NDUFA12, NDUFAF5, NECTIN1, NEFL, NEIL3, NEK10, NEK4, NEK9, NELL1, NES, NEURL1B,
NFE2, NFE2L3, NFKB1, NFKB2, NFYB, NHEJ1, NHLRC2, NINJ1, NIPAL2, NKIRAS2, NKTR, NKX2-8, NKX3-2, NME5, NOC3L, NOP9, NOS3, NOVA1, NPAS4, NPPC, NPR2, NR0B2, NR2C1, NR3C2, NR4A1,
NR4A3, NRAP, NRBF2, NRIP3, NRP2, NRSN2, NSMCE4A, NT5C1A, NTF3, NTN1, NTSR2, NUP37, NUP54, NUP88, NYAP2, OAF, OBSL1, OCIAD2, OCLN, OGDHL, OLIG3, OLR1, OMA1, ONECUT2, OPALIN,
OPN1SW, OPRM1, OSBP, OSBPL7, OSBPL9, OSR2, OTOF, OTUD4, OTULIN, P2RY13, P2RY6, P4HTM, PAK1IP1, PALMD, PAN2, PAQR7, PAQR9, PARPBP, PARVA, PAX4, PAX9, PBRM1, PCDH12, PCDH18, PCDH9,
PCOLCE, PCSK7, PDCD11, PDCD4, PDE12, PDE1B, PDE5A, PDE6C, PDE6D, PDGFB, PDGFC, PDGFD, PDGFRB, PDGFRL, PDYN, PDZD7, PDZD8, PDZD9, PELI3, PENK, PEX3, PEX5L, PEX6, PFAS, PGM2L1,
PHIP, PHTF1, PI4KB, PIANP, PIGV, PIH1D2, PIK3IP1, PIK3R1, PIK3R6, PITX3, PKD2, PKHD1, PLA2G2C, PLA2G3, PLA2G4F, PLAAT1, PLAC8L1, PLAU, PLCB2, PLCZ1, PLEKHA1, PLEKHA8, PLEKHA8P1, PLEKHH2, PLGRKT,
PLK2, PLLP, PLOD2, PLXNB1, PLXND1, PMS1, PNISR, PNKD, PNLDC1, PNOC, POC1B, POFUT4, POLG2, POLH, POLQ, POLR2C, POP1, POP5, POPDC2, POU2AF3, POU3F3, PPARD, PPIC, PPIL6, PPM1G,
PPM1H, PPME1, PPP1R12A, PPP1R16B, PPP1R1C, PPP1R42, PPP1R9A, PPP4R3B, PPWD1, PRADC1, PRDM14, PRDM8, PREPL, PRKAA2, PRKAB1, PRKAR2A, PRKG2, PROX2, PRPF4, PRR11, PRRX1, PRSS48, PRTG, PRUNE1, PSMB10,
PSMD3, PSME3IP1, PTBP2, PTCH1, PTGER2, PTGR3, PTGS2, PTH1R, PTPN5, PTPN6, PTPRF, PTPRK, PTPRQ, PTPRU, PUM2, PURA, PUS7L, PXYLP1, QDPR, QKI, QRSL1, QSOX1, RAB25, RAB2B, RAB42,
RAB43, RAB6A, RAB6B, RAB6C, RAB6D, RAB8B, RABEP2, RAD17, RAD21, RAD51B, RAG2, RANBP17, RANGRF, RAP1GAP, RAP1GAP2, RAP2A, RAP2B, RAPH1, RAVER2, RBM22, RBM45, RBM5, RBMS2, RBP4, RCVRN,
RELCH, RELL1, RELT, REM1, REP15, REXO2, RFX6, RFX7, RGL2, RGS10, RGS18, RGS21, RGS9, RHBDD1, RHOV, RIPOR1, RITA1, RLF, RMND1, RNF10, RNF13, RNF14, RNF145, RNF214, RNF222,
RNF25, RNF41, RNF6, RPAIN, RPE65, RPGRIP1L, RPP30, RPS6KA1, RPS6KL1, RRAD, RRAGD, RRP15, RSPO3, RSPRY1, RSU1, RTN4IP1, RTN4RL1, RTTN, RUBCN, RUFY3, RUSC1, RYBP, S100A1, S100A13, S100A4,
SACK1B, SALL2, SAP25, SAP30L, SAPCD1, SARS1, SATB1, SATB2, SC5D, SCAF11, SCEL, SCG2, SCLT1, SCRN1, SCUBE3, SDC1, SDE2, SDHC, SDR42E1, SDSL, SEC23A, SEC31B, SECISBP2L, SEL1L3, SELENOF,
SELENOM, SELENOT, SEMA3F, SEMA4D, SERAC1, SERINC4, SERPINB7, SERPINC1, SESN1, SETD2, SFR1, SFXN3, SGCE, SH2B1, SH2D5, SH3BGRL2, SH3BGRL3, SHF, SHISA5, SIAH2, SIDT1, SIDT2, SIGLEC1, SIGLEC15, SIGLEC24P,
SIGLECL1, SIM1, SIRAL1, SIRT5, SKOR2, SLC10A2, SLC12A1, SLC12A3, SLC12A4, SLC16A14, SLC19A2, SLC24A2, SLC24A4, SLC24A5, SLC25A11, SLC25A20, SLC25A27, SLC25A3, SLC25A35, SLC25A44, SLC26A5, SLC2A12, SLC30A10, SLC35C1, SLC35D1,
SLC39A6, SLC43A2, SLC4A1, SLC4A3, SLC51B, SLC5A9, SLC6A11, SLC6A2, SLC6A7, SLC7A11, SLC9A2, SLC9A4, SLC9A9, SLCO2A1, SLCO4C1, SLF2, SLFNL1, SLIT1, SLITRK5, SLK, SLMAP, SLU7, SMAD5, SMAD6, SMAD7,
SMARCC2, SMCO2, SMNDC1, SMO, SMTNL2, SMYD5, SNRNP40, SNRNP48, SNTN, SNX13, SNX17, SNX19, SNX22, SNX25, SNX27, SOAT2, SOD3, SOX14, SOX17, SP1, SP7, SPARCL1, SPATA17, SPATA46, SPEG,
SPINT1, SPP1, SPRY2, SPRYD3, SPRYD4, SRCIN1, SRF, SRP9, SSMEM1, SSTR1, ST8SIA4, STAB1, STAM2, STARD7, STBD1, STEAP4, STING1, STK17B, STK31, STK32A, STK36, STMN2, STN1, STOX1, STRADA,
STRIP1, STRIP2, STRN, STRN3, STT3A, STT3B, STXBP5, SUCO, SUDS3, SUV39H2, SYBU, SYDE2, SYNDIG1L, SYNGAP1, SYNJ1, SYT13, SYT6, TAF10, TAF2, TAF8, TARBP2, TBC1D23, TBC1D9, TBCCD1, TBX20,
TBX3, TBX4, TCEA3, TCEANC2, TCF24, TCP1, TDP1, TEKT3, TENT5A, TERB1, TERF2, TET2, TEX30, TEX38, TEX47, TFAP2B, TFEB, TFG, TGFB2, TGFB3, TGM1, TGM2, TGM5, TGM7, THBS4,
THTPA, TIGAR, TIMELESS, TIMMDC1, TIPARP, TLCD2, TLN1, TM9SF4, TMBIM1, TMC2, TMED8, TMEFF2, TMEM102, TMEM107, TMEM131L, TMEM132A, TMEM154, TMEM156, TMEM168, TMEM170B, TMEM178A, TMEM184B, TMEM184C, TMEM201, TMEM209,
TMEM214, TMEM237, TMEM26, TMEM59, TMEM63B, TMEM68, TMEM74, TMEM9B, TMOD4, TMPRSS11D, TMPRSS11F, TMPRSS5, TMTC4, TNFRSF1A, TNIK, TNN, TOGARAM1, TOMM20L, TOMM6, TOR1AIP1, TOR1AIP2, TP53BP1, TPP1, TRA2B, TRAF3IP2,
TRAIP, TRAK2, TRANK1, TRDMT1, TRIM35, TRIM44, TRIM63, TRIM8, TRIM9, TRIT1, TRPV1, TSHB, TSHR, TSPAN33, TSPAN5, TSPYL5, TTC13, TTC21B, TTC23L, TTC4, TTC7A, TUBA4A, TUBE1, TUBGCP4, TUFM,
TULP3, TUT4, TUT7, TWF1, TWNK, TXNDC12, TXNDC16, TXNDC5, TYR, TYW3, TYW5, U2SURP, UBA3, UBA7, UBE2Q1, UBE2U, UBE3D, UBQLN4, UHRF2, UNC5B, UNC5CL, UNC80, USO1, USP1, USP21,
USP24, USP33, USP37, USP38, USP43, USP48, USP49, USP50, USP6NL, UTP18, UTP23, VCPIP1, VIT, VPS13C, VPS37A, VPS39, VSIG2, VWA2, VWA3A, VWA8, VWC2L, WDR35, WDR55, WFIKKN2, WIPI1,
WNT11, WNT16, WNT3, WNT7A, WNT9B, WSCD1, WTAP, XKR4, XKR6, XKR9, XPO1, XPO5, XRCC5, XTBD1, YAF2, YARS2, YTHDF2, ZBTB10, ZBTB41, ZBTB47, ZC2HC1C, ZDHHC21, ZDHHC22, ZFHX2, ZFYVE1,
ZFYVE19, ZFYVE26, ZFYVE27, ZIC2, ZIC5, ZMAT2, ZMYM2, ZMYND12, ZNF106, ZNF282, ZNF318, ZNF319, ZNF503, ZNF513, ZNF518A, ZNF521, ZNF532, ZNF608, ZNF652, ZNF76, ZNF821, ZNF827, ZSCAN29, ZW10

Study: PMC10245122
